Organism: Homo sapiens
Source: Enrichr library Rummagene signatures
Set type: gene sets mined from supplementary tables of open-access papers
Resource: https://rummagene.com/

Labelled down (210):
SCP2 TECR PSME2 POLR2A ID2 CTSB EZR WWTR1 OSBPL9 MGAT3 TMBIM6 ID1 FAM234A OGA GLUL TMC5 ANAPC1 LY6E BLOC1S1 ARMCX1 TMEM176B SESN1 ILDR2 NID2 SH3BGRL
RASL11A SLC48A1 DNMT3A NME1 KMT2E ACBD4 COL6A1 CRIP1 ZNF780A GSTM1 NUDT14 DNAJA1 SMARCA2 SLC10A6 NDRG2 SUPT6H ENPP4 MMD XIAP CTSA SMPDL3B TLE5 SLC12A9 H3-5 PLAT
IAH1 ALCAM ZNF780B H3-3A SLC39A10 GOLM1 PTPN13 LAMA5 RNF11 ADD3 ARID5B PKHD1L1 GPM6A PNRC1 PLXNB2 UPF3B MAN2B1 ATP5IF1 CD2AP TRIM24 CCNI GABARAPL3 B3GAT1 EPHX1 BET1L
MAT2B SIKE1 IFITM2 CCDC80 PAIP2 NDFIP1 NLGN2 ADO MSH5 GAS1 SLC16A1 GRN TNRC6B DAB2 SLC44A1 GSTM5 MAGED1 PTPRF BNIP3L MXD4 ZFP36L1 TGM2 PDGFRA H2AZ2 LEPROT
EMC2 F11R CDKN2C TBCEL NET1 SERINC3 ACTN1 COPZ2 GABARAP STMN1 CNTNAP1 USP25 STARD4 NFIA CTNNBIP1 BEND4 FTH1 DBI ATP6V1F WT1 H1-0 ITM2B C4B_2 ID3 GSN
TPI1 PIK3R1 MAOA SPTSSA ZBTB20 CELF2 ADAM10 RSRP1 DAG1 TBC1D2B C4B SFRP2 DCTN6 SLIT3 ADIPOR2 APPL2 GABARAPL1 RGS8 LAMP2 ALAD TXNDC12 TLCD3A GATA6 AP3B1 SSX2IP
BBX AZI2 GRINA S100PBP CXADR C4A DCN WBP2 NHERF1 ING4 DCAF8 ZNF185 SYT11 DENND4C TMEM98 FUT8 NREP KCND3 TWSG1 EFNA5 NPC2 NBR1 ACAA2 CST3 HMGN2
PARD6B TMEM132A DUSP8 MTUS1 BIRC8 KCNC4 STAT3 BSG TNIP1 NOD1 CCNL2 AGAP1 CTDSP2 ZNF395 MLLT6 VAMP8 SYNE2 MET IGFBP4 HBP1 ARNT GDI1 SCHIP1 RIN2 TMEM59
SHROOM3 IFITM3 MAF1 CTSZ WARS1 GAA PCNA TPMT DUSP18 MGST1

Gene set: PMC4960540-srep30217-s5.xls-TGFB-KARLSSON TGFB1 TARGETS DN
Study: PMC4960540
